uroporphyrinogen-III synthase activity
Bos taurus, Gene Ontology annotations

Catalysis of the reaction: hydroxymethylbilane = H2O + uroporphyrinogen III.

Identifier: GO:0004852
Parent terms: is a hydro-lyase activity
Aspect: molecular function
Evidence codes: IBA biological aspect of ancestor; IEA electronic annotation

Genes annotated directly (1):
- UROS (uroporphyrinogen III synthase): enables, IEA; IBA
